Organism: Homo sapiens
Source: Harmonizome dataset HPO Gene-Disease Associations
Set type: phenotype
Association: gene-phenotype associations by mapping disease genes to disease phenotypes
Measurement: association by data aggregation

Genes (296):
A2ML1, ABCC9, ABCD4, ACTG2, ADAMTS2, AGA, AGPAT2, ALDH18A1, AMER1, AMH, AMHR2, ANTXR1, AP1S2, APC, AR, ARSB, ARVCF, ARX, ASXL1, ATP10A, ATP6V0A2, ATP7A, ATRX, B3GALT6, B3GAT3,
B3GLCT, B4GALT7, BAZ1B, BCR, BCS1L, BDNF, BHLHA9, BMP1, BMPER, BRAF, BRCA1, BRCA2, BRIP1, BSCL2, CANT1, CAVIN1, CBS, CC2D2A, CCBE1, CCDC22, CD96, CDKN1C, CHD7, CHL1, CHRM3,
CHRNG, CHST14, CHUK, CLDN19, CLIP2, CNTN4, COL11A1, COL11A2, COL1A1, COL1A2, COL2A1, COL3A1, COL5A1, COL5A2, COLEC11, COMT, CPLANE1, CRBN, CRKL, CTNNB1, CTNND2, CUL4B, CYFIP1, CYP27B1, DACT1,
DIS3L2, DLL3, DMPK, DNMT3A, DNMT3B, DSE, DUOX2, DUOXA2, DYNC2H1, DYNC2I1, DYNC2I2, EFEMP2, EFNB1, EHMT1, ELN, ELOVL4, EOGT, ERCC4, EZH2, FAH, FANCA, FANCB, FANCC, FANCD2, FANCE,
FANCF, FANCG, FANCI, FANCL, FANCM, FBLN5, FBN1, FGD1, FGFR1, FGFR2, FGFR3, FKBP14, FLNA, FLNB, FOXE1, FRAS1, FREM1, FREM2, FTO, FUCA1, GALNS, GATA6, GJA1, GLB1, GLI3,
GLRA1, GLRB, GNE, GNPTAB, GNPTG, GP1BB, GPC3, GPC4, GPC6, GPHN, GRIP1, GTF2I, GTF2IRD1, GUSB, H19, HDAC4, HDAC8, HES7, HESX1, HIC1, HIRA, HOXD13, HSPG2, HYLS1, IDS,
IDUA, IFT122, IFT80, IGF2, IKBKG, INPP5E, INSR, IRX5, IYD, KAT6B, KCNJ8, KCNQ1OT1, KIF7, KRAS, LBR, LFNG, LHX3, LHX4, LIMK1, LRP2, LTBP4, MAN2B1, MANBA, MAP2K2, MAPK1,
MASP1, MBTPS2, MCOLN1, MECP2, MED12, MEGF8, MEIS2, MESP2, MKS1, MPST, MYH3, NAA10, NEU1, NF1, NFIX, NIPBL, NKX2-1, NKX2-5, NLRP3, NOTCH1, NOTCH2, NRAS, NSD1, NSDHL, OCA2,
OCRL, OFD1, P3H1, PAFAH1B1, PALB2, PAX6, PAX8, PDE6D, PIEZO2, PIK3R1, PITX2, PLOD1, PLOD2, PORCN, POU1F1, PRDM5, PROP1, PTCH1, PTDSS1, PTPN11, PYCR1, RAB23, RAB40AL, RAD51C, RAF1,
RFC2, RIN2, RIT1, RMRP, ROR2, RPGRIP1L, RPS6KA3, SALL1, SATB2, SEMA3E, SEMA5A, SERPINH1, SETBP1, SF3B4, SH3PXD2B, SHANK3, SKI, SLC26A2, SLC26A4, SLC2A10, SLC5A5, SLC6A5, SLCO5A1, SLX4, SMAD3,
SMAD4, SMARCAL1, SNAP29, SNRPN, SOS1, SRCAP, STRA6, STS, SULF1, TBL2, TBX1, TBX3, TCTN3, TG, TGFB2, TGFBR2, THRA, THRB, TMCO1, TMEM216, TMEM67, TMEM70, TNXB, TP63, TPO,
TRHR, TRIP11, TSHB, TSHR, TTC7A, UBA1, UBE3A, UFD1, UPB1, VDR, WASHC5, WDR19, WDR35, WNT3, WNT5A, WT1, XYLT1, YWHAE, ZBTB24, ZEB1, ZEB2

Gene set: abnormality of the abdominal wall
The presence of any abnormality affecting the abdominal wall. (Human Phenotype Ontology, HP_0004298)
Link: http://compbio.charite.de/hpoweb/showterm?id=HP:0004298
